Organism: Homo sapiens
Source: Enrichr library lncHUB lncRNA Co-Expression
Set type: genes whose expression correlates most with the named gene across public RNA-seq samples
Resource: https://amp.pharm.mssm.edu/lnchub/

Genes (100):
ADGRE2, ARID1B, ARMH1, ARRDC5, ATG16L2, ATP6V0A2, ATP8B4, AZU1, BAHCC1, BIN2, BTBD18, C11orf21, C16orf54, C3orf80, CARD8, CCDC200, CCDC62, CD244, CD33, CD84, CEBPE, CERKL, CHST12, CLC, CNTRL,
CSF3R, CTSG, DMXL2, DPEP2, DYTN, EBLN2, FAM228B, FGF23, FLI1, FUT7, GAB3, GAPT, GCSAML, GOLGA8G, GOLGA8H, GOLGA8J, GOLGA8K, GOLGA8M, GOLGA8N, GOLGA8O, GOLGA8Q, GOLGA8R, GOLGA8T, GRIFIN, HACD4,
HRH4, HSH2D, ITGA4, LINGO3, LPAR4, LRRC37B, LYL1, MEX3B, NFE2, NPIPB6, NPIPB8, NPIPB9, NUTM2G, P2RX1, P2RY8, PARVG, PEAK3, PIK3R6, PLCB2, PLPPR3, PRAM1, PROK2, PRSS57, RAB37, RAB44,
RASGRP2, RASSF1, RFX8, RGS18, RNASE3, RNF24, S100Z, SLC22A16, SLC35G6, SPDYE21, SPDYE8, SPDYE9, SPN, SPNS3, SRGN, TAS2R10, TEC, TMEM106A, TSPAN32, TSSK4, ZNF333, ZNF439, ZNF445, ZNF660, ZNF70

Gene list: LINC02147
